Gene set: positive regulation of secretion by cell
Species: Homo sapiens
Database: Harmonizome dataset GO Biological Process Annotations 2015
Description: Any process that activates or increases the frequency, rate or extent of secretion by cell. (Gene Ontology, GO_1903532)
Link: http://amigo.geneontology.org/amigo/term/GO:1903532
Set type: biological process

Genes (273):
AACS, ABL1, ABL2, ACHE, ADAM8, ADAM9, ADCYAP1, ADORA2B, ADORA3, ADRB1, AGT, AGTR2, AIM2, ALOX15B, ANG, ANKRD1, AP1G1, ARRB1, ATP6AP1, AVP, AVPR1A, BAD, BLK, BMP6, C1QTNF1,
C1QTNF12, C1QTNF3, C2CD2L, C5, CACNA1G, CACNA1H, CADM1, CADPS2, CAPN10, CARD8, CARMIL2, CARTPT, CASP1, CASP5, CCL19, CCL3, CD14, CD2, CD274, CD276, CD34, CD38, CD58, CDK5, CDK5R2,
CHIA, CHMP2A, CHRNB2, CLEC4E, CLEC5A, CLEC6A, CLEC9A, CLTRN, CPB2, CREB1, CRH, CRHR1, CRTAM, CSF1R, CXCL12, DNM1L, DOC2B, DPYSL2, DRD2, DTNBP1, EDN1, EDN3, F2R, F2RL1, FCER1A,
FCER1G, FCN1, FFAR2, FGA, FGB, FGG, FGR, GAB2, GAL, GALR1, GATA3, GCG, GCK, GDNF, GHRH, GHRHR, GHRL, GIP, GIPR, GJA1, GLMN, GLRA1, GLUD1, GLUL, GOLPH3,
GOLPH3L, GPER1, GPLD1, GPR68, GRK2, HCAR2, HGS, HIF1A, HLA-E, HTR2B, HTR6, HYAL2, IFNAR1, IFNG, IL10, IL13, IL1A, IL2, IL26, IL33, IL33R, IL4R, IL5, IL6, ILDR1,
INHA, INHBA, INHBB, INS, IRF3, IRS2, ISL1, JAK2, KCNN4, KISS1R, LAMP1, LEP, MCU, MIF, MS4A2, MYO18A, MYRIP, NCS1, NKX3-1, NKX6-1, NLGN1, NLGN2, NLRP1, NLRP10, NLRP12,
NLRP2, NLRP3, NMB, NMU, NOD2, NPY2R, NR0B2, NR1H2, OGA, OR51E2, OXCT1, OXT, OXTR, P2RX7, P2RY1, PAEP, PANX1, PAX6, PCK2, PDCD6IP, PDX1, PFKFB2, PFKM, PHPT1, PINK1,
PLA2G1B, PLA2G6, PLB1, PLCB1, PPARD, PPIA, PPID, PPP3CB, PRKCE, PRKCZ, PSMD9, PTGER4, PTPN11, PYCARD, PYDC1, RAB15, RAB27A, RAB27B, RAB2B, RAB3A, RAB3D, RAB3GAP1, RAB5A, RAB7A, RAB8B,
RAB9A, RASL10B, RBP4, RETN, RGCC, RPH3AL, RUNX1, SAA1, SCAMP5, SDC1, SDC4, SDCBP, SEC24A, SERP1, SLC30A8, SNCA, SNF8, SNX4, SOX11, SOX4, SPHK1, SRC, SRI, STAM, STX1A,
STX1B, STX4, STXBP1, STXBP5, STXBP5L, SYK, SYT1, SYT7, SYT9, SYTL4, TAC1, TACR1, TACR2, TARDBP, TCF7L2, TEK, TGFB1, TGFB2, TGFB3, TLR2, TMF1, TNF, TNFRSF14, TNFRSF4, TNFSF11,
TNFSF15, TNFSF4, TRH, TRIM16, TSG101, TWIST1, UCN, UCN3, UNC13A, UNC13B, UNC13D, VAMP3, VAMP7, VAMP8, VEGFC, VPS4A, VPS4B, VTCN1, WNT5A, XBP1, ZNF384, ZP3, ZP4
